Organism: Mus musculus
Source: Alliance of Genome Resources curated wild-type expression
Aspect: anatomical structure

Genes expressed here (85):
- Acvrl1 (activin A receptor, type II-like 1): (TS28, knock-in reporter)
- Adamts5 (ADAM metallopeptidase with thrombospondin type 1 motif 5): (TS28, knock-in reporter)
- Adamts9 (ADAM metallopeptidase with thrombospondin type 1 motif 9): (TS21, RNA in situ) PMID:15939373; (TS23, RNA in situ) PMID:15939373
- Adgrb2 (adhesion G protein-coupled receptor B2): (TS28, knock-in reporter)
- Adipor2 (adiponectin receptor 2): (TS28, knock-in reporter)
- Ascl1 (achaete-scute family bHLH transcription factor 1): (TS25, RNA in situ) PMID:11447259
- Atp1b1 (ATPase, Na+/K+ transporting, beta 1 polypeptide): (TS23, RNA in situ) PMID:21267068
- Btg2 (BTG anti-proliferation factor 2): (TS28, RNA in situ) PMID:18195048
- Cadps2 (Ca2+-dependent activator protein for secretion 2): (TS28, immunohistochemistry) PMID:33846232
- Capn7 (calpain 7): (TS28, knock-in reporter)
- Cdh1 (cadherin 1): (TS27, immunohistochemistry) PMID:27564454
- Cdkn1a (cyclin dependent kinase inhibitor 1A): (TS28, immunohistochemistry) PMID:22154697
- Chd7 (chromodomain helicase DNA binding protein 7): (TS22, knock-in reporter) PMID:17334657; (TS20, knock-in reporter) PMID:17334657
- Crhr1 (corticotropin releasing hormone receptor 1): (TS28, RNA in situ) PMID:21050473
- Dbpht2 (DNA binding protein with his-thr domain): (TS26, RNA in situ) PMID:12684778
- Dlk1 (delta like non-canonical Notch ligand 1): (TS24, immunohistochemistry) PMID:30888503
- Dll1 (delta like canonical Notch ligand 1): (TS22, RNA in situ) PMID:14732396
- Dll3 (delta like canonical Notch ligand 3): (TS22, RNA in situ) PMID:14732396; (TS27, RNA in situ) PMID:14732396; 1 more
- Dlx1 (distal-less homeobox 1): (TS20, RNA in situ) PMID:19121383
- Dlx3 (distal-less homeobox 3): (TS22, RNA in situ) PMID:19121383
- Ecrg4 (ECRG4 augurin precursor): (TS26, RNA in situ) PMID:17284679
- Esrra (estrogen related receptor, alpha): (TS28, knock-in reporter)
- Fstl1 (follistatin-like 1): (TS22, RNA in situ) PMID:17359964
- Fzd1 (frizzled class receptor 1): (TS28, knock-in reporter)
- Fzd2 (frizzled class receptor 2): (TS20, RNA in situ) PMID:11845287
- Fzd8 (frizzled class receptor 8): (TS28, knock-in reporter)
- Gfra4 (glial cell line derived neurotrophic factor family receptor alpha 4): (TS28, RNA in situ) PMID:10860579; (TS26, RNA in situ) PMID:10860579; 3 more
- Gpha2 (glycoprotein hormone alpha 2): (TS28, RNA in situ) PMID:38246572
- Gpr19 (G protein-coupled receptor 19): (TS28, knock-in reporter)
- Gpr6 (G protein-coupled receptor 6): (TS28, knock-in reporter)
- Grhl2 (grainyhead like transcription factor 2): (TS27, immunohistochemistry) PMID:27564454; (TS28, immunohistochemistry) PMID:27564454
- Grik5 (glutamate receptor, ionotropic, kainate 5 (gamma 2)): (TS28, knock-in reporter)
- Grk5 (G protein-coupled receptor kinase 5): (TS28, knock-in reporter)
- Grm7 (glutamate receptor, metabotropic 7): (TS28, knock-in reporter)
- Gsk3b (glycogen synthase kinase 3 beta): (TS28, knock-in reporter)
- Gtf2ird1 (general transcription factor II I repeat domain-containing 1): (TS28, knock-in reporter) PMID:17239664
- Hap1 (huntingtin-associated protein 1): (TS28, RNA in situ) PMID:10713390
- Hes3 (hes family bHLH transcription factor 3): (TS22, RNA in situ) PMID:9152013
- Id2 (inhibitor of DNA binding 2): (TS22, RNA in situ) PMID:19121383; (TS20, RNA in situ) PMID:19121383
- Id3 (inhibitor of DNA binding 3): (TS22, RNA in situ) PMID:19121383; (TS20, RNA in situ) PMID:7655079; 2 more
- Lats2 (large tumor suppressor 2): (TS28, knock-in reporter)
- Lhx3 (LIM homeobox protein 3): (TS27, RNA in situ) PMID:7811383; (TS28, RNA in situ) PMID:9388186; 5 more
- Lhx4 (LIM homeobox protein 4): (TS28, RNA in situ) PMID:9388186
- Lmbr1l (limb region 1 like): (TS28, knock-in reporter)
- Mapkapk2 (MAP kinase-activated protein kinase 2): (TS28, knock-in reporter)
- Mbd5 (methyl-CpG binding domain protein 5): (TS28, knock-in reporter) PMID:25001218
- Mki67 (antigen identified by monoclonal antibody Ki 67): (TS24, immunohistochemistry) PMID:22154697; (TS28, immunohistochemistry) PMID:22154697
- Mmp16 (matrix metallopeptidase 16): (TS28, knock-in reporter)
- Mtmr1 (myotubularin related protein 1): (TS28, knock-in reporter)
- Mtmr2 (myotubularin related protein 2): (TS28, knock-in reporter)
- Npnt (nephronectin): (TS24, RNA in situ) PMID:11546798
- Nr4a2 (nuclear receptor subfamily 4, group A, member 2): (TS26, immunohistochemistry) PMID:18388149; (TS22, immunohistochemistry) PMID:18388149; 2 more
- Nr6a1 (nuclear receptor subfamily 6, group A, member 1): (TS28, knock-in reporter) PMID:19164181
- Otx2 (orthodenticle homeobox 2): (TS24, immunohistochemistry) PMID:21828248; (TS22, immunohistochemistry) PMID:21828248; 1 more
- Pax6 (paired box 6): (TS20, RNA in situ) PMID:1687460; (TS26, RNA in situ) PMID:1687460; 2 more
- Pcna (proliferating cell nuclear antigen): (TS27, immunohistochemistry) PMID:27564454
- Pcsk1 (proprotein convertase subtilisin/kexin type 1): (TS28, immunohistochemistry) PMID:8389457; (TS27, immunohistochemistry) PMID:8389457; 7 more
- Pcsk2 (proprotein convertase subtilisin/kexin type 2): (TS28, northern) PMID:8389457; (TS27, immunohistochemistry) PMID:8389457; 13 more
- Pdcd1lg2 (programmed cell death 1 ligand 2): (TS28, immunohistochemistry) PMID:23090063; (TS26, immunohistochemistry) PMID:23090063
- Pitx1 (paired-like homeodomain transcription factor 1): (TS28, RNA in situ) PMID:8675014; (TS28, immunohistochemistry) PMID:10067870; 2 more
- Pitx2 (paired-like homeodomain transcription factor 2): (TS21, RNA in situ) PMID:9026314; (TS24, RNA in situ) PMID:9026314
- Pomc (pro-opiomelanocortin-alpha): (TS24, immunohistochemistry) PMID:18037398; (TS24, immunohistochemistry) PMID:18996108; 16 more
- Ppm1f (protein phosphatase 1F (PP2C domain containing)): (TS28, knock-in reporter)
- Ppm1g (protein phosphatase 1G (formerly 2C), magnesium-dependent, gamma isoform): (TS28, knock-in reporter)
- Ptch2 (patched 2): (TS28, knock-in reporter)
- Ptpro (protein tyrosine phosphatase receptor type O): (TS28, knock-in reporter)
- Rapgef5 (Rap guanine nucleotide exchange factor (GEF) 5): (TS21, RNA in situ) PMID:31163262; (TS23, RNA in situ) PMID:31163262
- Rbp1 (retinol binding protein 1, cellular): (TS20, RNA in situ) PMID:1966045
- Rgs2 (regulator of G-protein signaling 2): (TS28, knock-in reporter)
- Rian (RNA imprinted and accumulated in nucleus): (TS23, RNA in situ) PMID:21305344; (TS23, RNA in situ) PMID:21855964
- Sema4c (sema domain, immunoglobulin domain (Ig), transmembrane domain (TM) and short cytoplasmic domain, (semaphorin) 4C): (TS27, RNA in situ) PMID:7656991
- Sema5a (sema domain, seven thrombospondin repeats (type 1 and type 1-like), transmembrane domain (TM) and short cytoplasmic domain, (semaphorin) 5A): (TS28, knock-in reporter)
- Sema6c (sema domain, transmembrane domain (TM), and cytoplasmic domain, (semaphorin) 6C): (TS28, knock-in reporter)
- Slc6a9 (solute carrier family 6 (neurotransmitter transporter, glycine), member 9): (TS28, knock-in reporter)
- Slc9a6 (solute carrier family 9 (sodium/hydrogen exchanger), member 6): (TS28, knock-in reporter)
- Sox2 (SRY (sex determining region Y)-box 2): (TS28, RNA in situ) PMID:38246572; (TS27, immunohistochemistry) PMID:27564454
- Sstr1 (somatostatin receptor 1): (TS28, knock-in reporter)
- Stk17b (serine/threonine kinase 17b (apoptosis-inducing)): (TS28, RNA in situ) PMID:16517594
- Tbx19 (T-box 19): (TS26, immunohistochemistry) PMID:17367776
- Tgfbr1 (transforming growth factor, beta receptor I): (TS28, knock-in reporter)
- Tle3 (transducin-like enhancer of split 3): (TS24, immunohistochemistry) PMID:18037398; (TS26, immunohistochemistry) PMID:17359964; 1 more
- Tmeff1 (transmembrane protein with EGF-like and two follistatin-like domains 1): (TS28, RNA in situ) PMID:11025219
- Trmt112 (tRNA methyltransferase 11-2): (TS21, RNA in situ) PMID:22685353
- Uchl1 (ubiquitin carboxy-terminal hydrolase L1): (TS28, knock-in reporter)
- Wnt5a (WNT family member 5A): (TS28, immunohistochemistry) PMID:18351662

Structure: adenohypophysis pars intermedia
Identifier: EMAPA:17516
Parent terms: part of adenohypophysis
